Organism: Homo sapiens
Source: Gene Ontology annotations
Aspect: molecular function
Evidence codes: IBA biological aspect of ancestor; IDA direct assay; IEA electronic annotation; ISS sequence or structural similarity

Genes annotated directly (3):
- BLTP1: enables, ISS
- MTTP: enables, IDA PMID:15897609; IDA PMID:16478722; IEA
- PLTP: enables, IDA PMID:9132017; IBA; IEA

GO term: phosphatidylethanolamine transfer activity
Removes phosphatidylethanolamine from a membrane or a monolayer lipid particle, transports it through the aqueous phase while protected in a hydrophobic pocket, and brings it to an acceptor membrane or lipid particle.
Identifier: GO:1904121
Synonyms: phosphatidylethanolamine carrier activity
Parent terms: is a phospholipid transfer activity
